Organism: Homo sapiens
Source: TFLink, small- and large-scale evidence (part 1 of 2)

Targets (6254):
RNF187 GCNT2 PALLD COL2A1 TOMM6 GGA3 LMAN2 PSD3 DEF8 SPATA1 GTF3C2 RANBP17 GNAI2 PRSS53 PAM LIMCH1 IFI35 LAT2 ADIPOR1 CAMK2B COQ6 ARID5A SKA2 TMTC2 ZZEF1
IRF2BP1 NF2 SCN4B CACNA2D4 KRT7 PGM1 FAM151B SRPK2 CCAR1 SECISBP2 FRMPD4 EPHX1 WDR3 FBLIM1 ZBTB35 GNLY CHP1 NELL2 TMEM41B CPPED1 ATAD2B GAPVD1 FBXO22 RALB ABCC3
JUND WNT5B MAP1LC3B IPO9 FURIN SPAG8 LMAN1L LIMA1 NUMBL DUSP4 PHF1 BAG2 MBLAC2 ZFP69B SLC12A4 CNKSR3 NIPAL2 HES4 SYCN RASGRP2 ABHD17C ZNF292 SLC29A1 CLCN3 ZBTB41
RAB36 ZKSCAN2 SYT12 C1orf35 TXLNG S100P SMARCE1 EIPR1 CCT4 ADAM15 AP3B1 CATSPERG DENND5A AFF4 LMNTD1 LTN1 LARP4 PER1 CCDC178 TMEM70 BZW2 FER ENTPD4 ECI1 AKAP8L
TUT1 MED18 KPNA6 DYRK4 SEMA3B MTG1 RDH10 FTSJ1 TIAM2 TRAPPC13 PCBD1 GGA2 ZBTB4 STAC2 ANKRD33B EIF3F PA2G4 SMYD4 UBA5 FXYD2 NUP210L TMEM14B KLHL9 RFTN1 PLSCR1
TBCB PRRC1 CD80 SLC2A4 CCDC125 LYPD5 AIFM3 ZNF256 ARPC1A TP53I13 CTDP1 CUL9 TRIM24 PARD3 NAE1 PAX9 SMIM10L2A FZD7 PLPP1 AZGP1 NUP214 RIDA PLK5 MAP4K1 CEP104
CDK17 ELAPOR1 CLIP1 MRPS18C PKM BRPF1 DBP SCYL3 ADPRHL1 IGF2BP3 TMEM167B CHUK APOE ARHGAP26 DNAJB1 SLC35C1 RAD51B ZCCHC2 TM2D2 PRMT2IP PRELID2 CACHD1 PDIK1L SLC7A2 SAMD10
WDR83 FNDC5 COX4I2 VEGFA PDGFRB UBE2N PLXNA1 PDK2 UBE2A WDCP CENPS TRPV3 RAI14 ADAMTS9 GSR TAFAZZIN TMEM132B SEC23IP NME3 BNIPL TBC1D13 ZNF446 SIDT1 NOTCH1 HERC3
MBD6 C12orf76 MTNR1A CCDC106 GABBR1 UBQLN1 TEDC1 LIAT1 ENC1 LYL1 BCAP31 ANTXRL KLHDC3 TARS3 RAB11B TANGO2 UBR7 TAB1 MPP2 SMARCC2 RPL23A UACA SMARCA2 CFAP43 OSBP2
KAT2B PIR PHLPP1 SYNM PMF1 ITSN1 NBPF19 KIAA0319L DAG1 MED21 TTLL13 NOP53 TRAPPC5 NKAP SPOP DNAI1 GPR176 UNC13D DYNLRB1 NARF PROSER2 SELENOH SNRNP70 BCKDHB NYNRIN
HSD17B11 SLX9 ZNF3 CCDC142 PDXP EYA4 PRPF6 RABEP1 MYSM1 FSCN1 PAK1 ZMYND12 TPRN CPSF4 KISS1 PPP4R3A RO60 RTL9 UTP15 F2RL1 ZDHHC9 TFEB MOCS1 CTPS1 CD55
SPRED3 ANKRD16 PTPRK SURF4 ZNF286B GDPGP1 KRT10-AS1 MPV17 LIN7B ADAMTS1 PBK CDKN2A MAT2A NPM2 NUP54 WT1 FBXO6 CUEDC1 PIK3R1 NEK4 BACH1 TMEM150A BMAL2 DHX33 MTERF4
CLN6 RBPJ TLCD5 MRTFA SEMA4D TSPAN16 LDB1 JAKMIP2 MTHFR OPA1 ICA1L MED1 PKN3 RELA TSEN54 HMCN1 SSBP2 TPP2 RPS14 RPL13 CDC42 CCDC74B IQCE ZKSCAN4 KCNA1
MLLT10 NCBP2 ZNF525 KCNK1 EXO5 G3BP1 CTNND2 NFKBIZ KCTD18 CETN3 ADCY6 DYRK2 MKLN1 PAFAH2 FGGY ANKRD18A GPX4 KPTN COL21A1 ASPHD2 STX8 MXRA7 RAB20 C1QL3 NT5C3B
IFI44L OSTC NIBAN3 TOMM20L SPEF2 ACSF2 VSIG10 RCN2 TSPAN10 ATG101 CDC14A PKIG TNKS TMSB4X RPS6KL1 CDKN2B BCAR3 SPATA2L MAP4 SFTPB VCF2 SMARCD3 UNG SNX10 EMC3
TMEM89 SPAG17 RELB PIH1D1 UTRN SETD2 PGD NPW SMIM33 HMGA2 FOXP1 PRPF8 LSG1 TMEM170A TNFRSF13C CAPN10 SGF29 DNTTIP1 FOXF2 CCDC33 GPT MYCL ARID3B TAC3 DSE
USP22 HDAC10 RASAL2 DNAJB2 DARS2 CHCHD2 SRPK3 CSRP2 MVK KEAP1 ZNF653 ATG12 SNRPD3 KLHL10 RAC2 CENPE MELK CCDC134 POP4 DNMT3A TMBIM4 PPP1R3F RASL10B CELF1 CDK9
P4HA1 PEX11B NABP2 RENBP ZNF628 GPN3 TAS1R1 ANAPC2 ZNF28 MED12 VRK1 ZNF331 MYOM2 REEP2 SBDS PLLP OXLD1 PHKA1 MATCAP1 EMC10 NECTIN2 SPATA13 MED17 UTS2B TSNAXIP1
HIC1 LRP4 NOP2 NSD3 PLEKHN1 DRC8 LZIC MYL2 ERCC6L2 PHF7 ACAP3 PDE2A ADCY4 TPM3 DDR1 DENND2A SRSF4 ASCC3 B4GALNT3 STEAP1 CAPG FOSB FGD6 ALKBH6 MIPOL1
IQCN IP6K3 ZNF236 RBM45 MGRN1 CDC123 SIGLEC15 GABRP HSPA12A MTRF1 AXL KCNIP2 RNF26 ZNF71 SERTAD2 DHRS11 ZNF57 ANKDD1A CALM2 PYCR3 RNF43 DLEU1 LCTL UBE2D3 PANK4
CCL26 CCDC9 SERPIND1 ZMIZ1 TMEM42 CNIH4 SMIM5 UQCC4 NEUROG2 BMP4 NLRC5 WDR33 DDX25 SMIM18 MPP3 WHR1 BFSP1 PPP4R2 DHRS13 MFAP3L DPP9 ANKRD40 TPT1 NEIL1 MORN4
AP1B1 PIK3C2B GSTM3 FBRS MORF4L2 PROX1 SLC16A10 NR1H2 FOXJ3 MARCHF7 COL5A1 CITED1 ZNF283 RGS16 RNF34 MAML2 GLS JAK1 PVR TMED2 RPL35 GRAMD2A REST RGS7 SAXO4
MOXD1 ZNF250 DTNB KANSL1 AADAT NRN1 EIF2A MDGA1 AHSA1 PLOD2 HIF1AN RCC1 RPS7 CLASRP TRAF3IP2 GSX1 DDIT3 PSMB2 EIF2B1 GRM4 CTXND2 EZH1 TMEM37 PGAM1 ZSCAN9
FZD1 SLC16A3 PLXDC1 SUPT4H1 H2AC21 RABGAP1 KRT8 TMEM221 CCDC184 GUCY1B1 LRRC40 DUSP16 ARF5 SEPTIN1 RCN1 SYNJ1 ARL2-SNX15 PIGQ CCNI B2M DNAJC27 INHBA FZD8 ACTA2 CAMK1
MYRF MROH8 MYD88 PER2 PDSS2 PEMT XPO6 ETFA MRPL44 MTMR4 MED12L VPS36 TRMT10B ZNF138 ACSL4 PISD CDC25B CDC25A GORASP2 ACO1 FTCD MIEF1 RCN3 ZNF639 CSAD
RBM6 ZNF568 ZNF771 TCTN1 RAB19 WNT11 TAF6L GPALPP1 ZNF24 TMEM91 RUBCN GTF3C3 STON1 MESD UNKL WDR82 ATP5F1B SLC6A4 ZNF112 BRME1 PITPNM3 NOS3 MRPS25 TRAPPC14 ZNF621
SLC45A1 MAST2 COQ7 PPIP5K2 SDSL PDLIM3 ZNF222 METTL8 PCGF5 HAGH ABHD13 TRIM28 PTEN OPA3 VWA8 CACTIN TSLIG3B DAXX THAP9 ARSG TDP2 ANXA2R LUZP1 GPR146 CHST12
PIAS4 PRAC1 SPNS3 KCTD13 RBM33 SRL BBIP1 FAM32A BUB1 BIVM DDHD1 SLC26A2 RRP7A NUCB1 DENND4B SPIRE1 FKSG49 RNF19B TRIO AFAP1 SLC35E3 MTIF2 SUN2 ZNF431 DCLRE1B
UFM1 CCDC57 C19orf25 CARD19 FAM53C PRPF40B TSTD3P TMEM45A TMEM52 ENTPD2 MTRES1 CLDN11 TMPPE TCHP IFT20 MAPK1IP1L GDF9 MAN2B1 SAMD8 JADE2 SYCP2L ACAP1 FOXB1 STARD3 DOCK2
AGBL3 HDGFL2 DHFR ZC3H18 PLEKHH1 PRPH TAF1D CABCOCO1 H2AX NKX2-1 YWHAQ SEZ6L2 CPEB4 PLTP HARS1 NIT2 NELFA HBS1L NRN1L SEMA7A H3-3A EXOC1 NUP85 EIF2S2 TMEM102
TRIM3 ZNF793 AARS2 APAF1 RNF31 UBE3B NFIX MBTPS1 COQ8B IGSF9B CEP43 IGDCC4 CCNDBP1 NAPRT PRR11 PLEKHG3 SLCO4C1 FIMP1 CR2 PLPP3 QDPR PLEKHA2 MEX3C ANKS3 NDUFB2
RFC2 C22orf23 RALBP1 ARID4A TTPA STIL FBXO10 OTUB1 FRMD6 OSER1 FANCC ELF1 ZNF784 ENKD1 PHIP STRADA ERCC8 SHBG CPTP CYP51A1 SENP5 CDK5 ARV1 POLR2I CDC40
FGF18 OSBPL7 RBM11 KRT9 CHKA DCHS2 DDX50 ADAMTS10 ARFGEF2 GPHN IBA57 RRAGB ZNF596 MRPL53 TMEM179B CDK7 TRAF6 ECSIT FGD4 DET1 LDHA TIMMDC1 ZNF641 KAZALD1 ZNF816
FBXO11 HNRNPU RHEB CCND3 GGT5 EID2B ANXA4 LTBP3 LATS2 NINL RNF19A PDIA6 FOXM1 YWHAE KANK3 PSME1 DENND4A CEBPZOS MAP3K10 CALML4 CBX3 SH3BP1 CLU SLCO5A1 SLC25A16
KCNH3 CAPZA1 DEPDC1 CCDC85C ADCY3 THAP10 TPCN1 IKZF3 TCN2 TRAF4 ZNF500 CRLF3 ZDHHC18 RSRC1 COG3 ZNF837 FMC1 SNX3 SMARCD1 ATPAF1 ADK FAAP20 PCED1B PHKG1 PDE8A
RPH3A FAM120A EPN3 COX14 C12orf57 ART5 MRPL36 PPP1R18 NEK6 SPRYD4 TSSK3 ZNF329 TRMT61A NLGN1 BRF1 PLK4 PPEF2 METTL3 ATG2B TTC1 ASF1A PAPLN HINT3 GEM PPP6R1
MZT1 ZNF235 HAPLN1 CYP39A1 CNIH3 DSCR8 CALHM2 WDR36 CCNO KIF22 PRDM5 WDR24 FAM217B NCBP2AS2 LRRC59 VPS37B ZNF66 PRKCQ KDELR3 FBXO27 CHML CBX5 DCTN2 HOXC4 KRABD5
PCOLCE NDUFAF3 EHHADH CAMTA2 GFI1 ZNF709 SLCO3A1 DHX38 NAGLU SLC35H1 TBC1D8 LETM2 CYP17A1 KMT2E GDAP2 CTTNBP2 ZNF579 MEF2A LDLRAP1 ZDHHC12 PRKAA1 ZNF461 IGLV1-40 SPATA20 TRIM33
WIPI2 PEX16 NANOS2 FDFT1 GDI1 CDH24 PIGV POP7 P3H2 SRF PDE6D AP4S1 KASH5 ANO4 RAB34 PTMS DMGDH SLC47A1 TMED5 IVD SCD LSMEM1 MSRB1 ADAMTS15 FMNL1
UBAC2 ING1 RINT1 BMP1 WIPI1 MS4A8 SGSM1 TRA2A ZNF260 AIF1 MPP1 CLK1 EBI3 PPP1R8 ZSCAN29 G6PC3 MRPL50 SNUPN NTAN1 NT5DC1 VOPP1 APOLD1 LRP3 UBR3 ANKRD54
TEF STARD10 PI4KA CIRSR PDHX DFFA NUDT7 RINL CYSTM1 SLC35F3 RBIS RAB11FIP2 EMC6 KHK HDIP1 POLK C19orf12 DHFR2 XPNPEP1 CGN CLK3 SELL SCOC S100A11 NARS2
PALM HK1 CRTC2 UIMC1 TXNDC5 TBC1D10A SMIM15 PCDHAC1 KCP CLUL1 MYADM SLC16A6 KLF3 RBPMS NOMO1 HROB CAMSAP2 PSMG3 MTMR1 ARL2 UBE2G2 ARAP2 CYTH3 LRR1 MEF2C
CASP10 TSPAN6 RAB26 MCM10 CNOT11 RPF2 POLR1D DPH3 CPSF6 ADCY7 PPFIA2 RIT1 ALAD PLIN5 UBE2L6 DNAJC11 WARS1 SEC14L1 IDNK RPL24 ATP1A2 PMPCB LIMK2 PCNX2 RAB23
ORMDL3 ARFGEF3 GSK3A GPKOW GM2A PACS1 ARID3A MED11 OSBPL1A GCHFR ZBTB20 NCDN TACC3 TPRG1L FLT3LG AKT1S1 MRPL19 GTF3C4 ATP5MC1 DMAC2L KHDC3L GJD3 ZNF18 S100A1 FHIP1B
NDRG2 EMG1 CDK5RAP3 ANGPTL4 SYMPK COPS3 SEC31A NAT14 PDE6G PRKCE ARFRP1 SUGT1 FBXO7 RHOBTB3 MAP2K1 SPEG PAK1IP1 GALR2 GREP1 TXLNB INTS10 RPS27L SYNGAP1 NAGA EPS8
PRPSAP1 N4BP1 DCUN1D3 KIAA1671 NUP205 CADM4 DIABLO C7orf25 TNFSF13 ACVRL1 RPS6KB2 DCTN5 GPAT3 PAWR ABTB3 HPX TMEM192 DOC2A LPIN3 MGAT1 HSP90AA1 ANKRD13C CSNK2B SUSD2 HSPB6
NR2F6 FBN2 C9orf72 RPL36A-HNRNPH2 CTRB1 THAP7 PLCG1 STAB2 USP46 TMEM161A ATIC RMDN3 SCO1 ZSWIM4 ABCG1 TP53BP1 WDR6 ZNF569 HMGA1 ASPSCR1 RAB3GAP2 TEX264 GNAO1 RNF138 ATP5F1A
RBM8A IKBKB GFRA3 PTPRH DNMT1 DDX21 RPIA RIOK3 MRPS12 PGAP2 GAL3ST1 PCNT PITPNM1 ANKUB1 KLHDC4 TRIB2 METTL9 PAAF1 OSMR PCNX1 P4HTM MEA1 TRAV8-2 CBX4 DIS3L2
ZNF594 SUN1 SKAP1 MAGI1 DBNL BBS2 ANKRD6 USP14 HTR2B KIF13A SPACDR TGFBR2 GGNBP2 TUBB3 MBD3 TRMT112 CCT2 SNX30 FASTKD4 CLSPN SIVA1 PTCH1 EZH2 FYN SEMA4F
ZSCAN22 PLCXD2 NDFIP2 RABGEF1 AASDHPPT PRX TTC4 SIM2 PJVK ZNF707 TXN2 POU6F1 SLC9A1 EPB41 NRTN ARCN1 SORCS3 EIF3L KRTDAP B4GALT2 SMPDL3B CLIP2 HOMER1 LCA5L RYR1
CNN3 DPP3 PRIM1 PTPN13 RPL7A JMJD6 ZNF682 RMDN1 MAP7 RBM12 TAMALIN PHB2 TUNAR ZNF318 HS1BP3 SYT2 MIER1 CHMP4A SVIL PIK3CD NMT1 RETSAT TTLL7 QPRT NUDT19
AFG1L ZP3 CALY UBE3D SCNN1A MAST1 DMPK ATP6V1E2 TAMM41 SPG21 CEP20 BDP1 EIF2D RNF38 DCAKD TLCD3A ABHD15 STT3A SRSF10 ZNF444 PEAR1 SLC22A17 NSUN4 VCF1 RNPS1
MCM3 HUS1 PIAS3 PLPP6 KDSR ST7 EGLN2 DNAJC8 TOGARAM1 SOD2 GARIN5A CT62 AKAP8 CALM1 MCF2L STAT5A PRKAB2 LGALS8 GJB3 ADHFE1 INTS9 TM2D3 NTN1 EDC4 C1orf52
CRHR2 TRNAU1AP ORMDL2 TJP3 SLC49A4 ZNF74 RAB18 GK5 ADARB1 SLC75A1 LPP SMIM14 CHRNA3 USP21 ST6GALNAC2 RMC1 ATN1 RRP1 PUM3 TMC4 GSN EEF1G ZNF557 COMMD7 MANSC1
POU2F3 SRSF5 WDR5 SLC2A8 EIF6 MYH10 MIIP SPRY2 NSMCE4A MAPKAPK5 C9orf40 MSC ZBTB22 ZNF574 TOX2 HNRNPAB TXNDC9 IFI6 CARS2 ZBED8L ODAD3 ZNF547 TRAF3 CGGBP1 EDC3
SEH1L FAM174C BCAS3 CCDC88A SCAMP2 ZNF462 GRID2IP TBXA2R IRF9 UBE2J2 TMEM117 MFAP4 RPL26L1 KIFBP EVL LSM5 EP300 B3GNT8 LRRC37A3 PPP1R14C CIMIP2A PXN NCALD HCFC2 ASPDH
COL14A1 C18orf21 BCAN PPP1R9B TNNC2 YTHDC2 TRIM26 SUZ12 PITRM1 MARCHF2 PLK2 LBHD1 SNX17 KLHDC8B TACC2 FOXO4 POLG ZNF768 SPNS2 CWC25 FASN PASK TSLP ACOX3 NACC1
RNF167 ADAMTS3 ABCB9 SETD4 APC2 GINS1 CTC1 XPO1 CALB2 SACK1A LRRC20 PTK6 FAU CAPZA2 MAML3 KLHL23 ZCRB1 ZNF618 RASSF4 FANCG CA4 KCNB2 DEFB1 ZNRD2 SSU72
ARHGEF4 SURF6 OGFOD1 UBL7 CCDC146 MFSD1 TNS2 DLG1 CCDC194 PUDP AK4 SRCIN1 RUFY4 IFFO1 TMEM86A NHP2 VPS4A TMEM50B TAC1 RAB3IL1 PLEKHG2 ABCD3 SLC1A6 PFKFB3 BPTF
ZMYND15 CORO6 MYL3 SLC35G6 NBPF1 MSL2 ADAM9 VPS4B PTGER4 TRPV4 CCDC32 MAP3K8 PPA1 VWA7 CCDC74A TNR CCDC24 C1QA ZNF506 GAS2L1 HSPA2 TMEM14A DST RBBP4 CCDC61
FOXN4 MAGI2 MAD2L1BP LRRC8E PSMD9 CELF2 CPD PNRC1 RAB3D CDH3 WDR74 TLE2 PANK3 CNNM2 PACSIN2 RAB40C SHLD3 SEMA3E MGST3 USP7 ZMYM5 S100PBP TSHZ2 EML2 SUV39H1
RPL8 TRAPPC2B HIF3A NDUFS6 TIPE1 AMACR ECD GDE1 ZNF721 ARTN GSTCD SLC20A2 PRELID3A FBXO17 SLC68A1 CAPS AACS SYS1 MLLT1 RHOT1 SGK1 FAM199X SLC25A1 RANGRF ETV1
ZNF254 SLC4A2 ZNF367 USHBP1 ECHDC2 INAFM1 CARD10 EFHD1 LRSAM1 DUSP22 RBM12B FBXO31 REV1 TNRC6B SERTAD4 EFNA3 TSEN2 TELO2 RHOU YRDC SNRNP25 ARFGAP3 C3orf80 PCGF1 RIOX1
TMEM126B CEP70 ZNF703 VAPB SACK1G EXO1 PCNX3 HLA-C NDRG4 MAPK3 BCL2L13 LRRC37B VWA1 GPR17 MTX2 DDX28 OTUD7B STAG2 C8orf88 HOMER3 CFAP96 TMEM209 MUTYH SQOR SAR1B
ZNF615 DUSP10 DHODH EGFLAM LSM10 CHAF1B HRAS DXO LRRD1 IP6K2 FAM169A JAK2 ZWILCH AKT2 ZNF44 GPS2 FBXO5 EEF1B2 TMEM154 ZNF181 ITGB3BP DESI2 ABHD16A ABLIM1 PHYKPL
FOSL2 CLDN7 SLC30A6 TTC33 MAPK11 PPP1R3D BEND3 B4GALT3 KLHL20 KCNJ12 IPO8 CLK2 CNTRL DLX3 CPNE1 BRD3OS VDAC1 SLC25A30 PEX14 ANP32E CLP1 EWSR1 HSD17B14 PRAC2 NTHL1
KPNA5 CHST15 CXorf58 NANOS1 SPG11 MYO5B ANKRD50 MIDN MORC3 STARD9 ELAC2 ADISSP MRM1 ZNF518A NAP1L1 TCEA2 SGTA ARRDC2 CYB5R3 NKIRAS2 PRXL2A SMARCAL1 SFRP5 C6orf120 MICALL1
DROSHA IZUMO4 KCTD11 IDUA CFAP298 THNSL1 CCDC107 LIMD1 KCTD3 GPD2 YES1 DTYMK DOCK10 FIP1L1 ZMYND8 USP36 TCF7 ITM2C KHSRP MED30 TMEM74B TRIP12 NUS1 MICB TMPRSS9
EHMT2 GNA13 DGCR6L KYAT1 DUSP14 FSD1 NSD2 IKBKE MPRIP C19orf47 P2RX6 WTIP FBXL9P PTPRU RASGRP4 KLC4 IGF1R KCNH8 MINK1 FRA10AC1 EYA2 EXTL1 ZNF708 PAFAH1B1 CD151
YTHDF3 PHYH MTHFSD PIK3IP1 LARGE2 SCARB1 PIGB BRIX1 MRM2 CCDC88B SDE2 PRCP MCC PSMG2 PGRMC2 N4BP2L1 GALNT18 RAF1 SASH1 ACVR2A FER1L5 ITGA10 RUNX1T1 GALE DNAJC13
C6orf62 GMEB1 USP20 CTBP2 LARP1B PITPNA PRTN3 OAT C17orf75 NDUFS5 EEIG2 PYDC1 PARD6A RC3H2 SLC25A29 GNG10 HAUS5 MYO1A ABHD17B RHBG BOLA1 MRPL2 NDUFC2-KCTD14 HMGB3 PPFIA4
PITX1 TLN1 PRKAG2 NR5A1 REPIN1 TCF4 AAK1 NDE1 OCEL1 USE1 ELL3 PRM2 ATG9B LRRC23 MIR9-1HG TNXB PSRC1 NOL3 CCDC12 GNAQ STON2 YIF1B LAMTOR4 HSD11B1L NPHS1
RNASET2 ARHGAP24 ALDH3B1 MAPRE1 PCDH9 ZFAND5 TNFRSF14 GPHRB CPAMD8 MARCHF6 KLF4 POLR2C NDUFAF6 KLHL11 KAT2A TSPAN12 WDSUB1 SHISA8 GOLGB1 TBX6 RUSC2 INPP4B CPLANE1 UBL5 PIWIL4
TMEM217 PYURF TFPI2 SLC61A1 CHST14 HMG20A C1RL SEMA6B THG1L APOO MXI1 NDUFV1 LLGL2 LPCAT3 ANXA2 PPM1N GPSM2 CORO1A RAVER2 CLDN3 KIFC1 TMEM184B TADA2B ARHGEF28 OARD1
PLEKHA6 PIM3 ZDHHC2 INSIG1 HEMK1 SEC16A SUSD5 CFAP68 STXBP2 SCAMP3 UTP6 RCAN3 SEMA5B SLFN14 RUVBL2 SLC38A9 AP1G2 CZIB MYBL1 FADS1 ATP6AP1 SOD1 TBC1D9B STK35 NR2C2
NANS SYBU MAPK8IP3 CEP295 NHSL1 AKT3 BHLHE41 PNPLA7 HMG20B ERICH6 C9orf85 TMEM208 WDR81 INTS2 RNF6 HIP1R UBALD1 ARHGEF17 RMI1 SRPK1 FAM20A CCND2 ARF1 CLDN4 ADAP1
NEO1 ARPC4-TTLL3 ZNF146 FANK1 SFI1 SLC25A35 RCOR3 DUS3L ABHD14B CYFIP2 RAD52 ATOX1 KCNIP3 MRPS5 SSBP1 NR4A3 IAH1 MORF4L1 VWA5B1 PFDN5 ZCCHC18 HDDC3 TVP23C AQP6 SPTSSB
CYP1B1 MDC1 RPS19 TIPIN CEP72 DNAJC6 ADA GIT1 STRN RTN4 MBLAC1 VLDLR ITPR2 GSE1 ERBB3 MCEMP1 PDXK DMTN CEP85L MLH3 SMAD7 NUDT1 HNRNPDL FBXW2 OXNAD1
KAT5 HDAC2 GRM2 MICOS13 PPP2R5D HMOX2 LAMP1 HIPK1 SAPCD2 STXBP4 RNF220 PTPN7 SPEN RANBP3 TGFB3 ABHD17A POLD2 LMNA STEAP1B TBC1D30 ABHD12 BST2 DFFB ZNF225 CDK12
TEN1 RBM4B ADRB3 TPBG PLAUR SLC20A1 LRIG1 TARS2 EXOSC7 MTUS1 AJUBA MAP2K2 TM9SF4 ZNF282 ACADL DNAJB6 PRKCH ZNF114 NCS1 TIPARP DNAJA3 ATXN3 FXYD4 LTBP1 PRDM15
VGLL4 LAMA5 CELF3 TLCD3B PLIN4 ABHD3 AKTIP LYRM4 SLC25A45 SNRNP48 ARPC1B ALYREF CFAP74 POFUT4 CYB561 ATXN2L NFE2 PAPOLA HSD17B6 DISC1 ELAVL3 FADS3 C6orf136 PHF20 THEMIS2
ZNF619 SNAPC5 PPP1R3E MTHFD1L MTMR14 SLC9D1 TCERG1 KLHL21 ZNF540 DONSON ZGPAT PSMG1 METTL23 CARNMT1 KAT6B DCAF1 CD37 NDST1 NDUFC2 TRPM7 TENT4B RBAK BTBD19 CTNNA1 ILF3
GRAMD1C SRPX2 RTN2 TSC2 GFOD1 SNRNP27 PAX2 COPS7B NT5DC2 RBSN MYH9 TMEM120A PRSS51 ZMYND19 ADGRA2 DTWD1 FSAF1 OXCT1 PPP1R12C TMEM11 ARL2BP DLC1 SPOCK2 POLR1B ABCF3
CCT5 DYNLT1 CENPS-CORT ANKRD2 C6orf163 ZFR PIGO HAUS8 TBC1D17 ARHGEF2 PRELID1 ELAVL1 MCOLN1 RPL27A ETFRF1 DIDO1 TLK1 NDUFAF4 CAMK2N1 CDKN1B UBE2V1 CALCOCO2 SLC26A5 TMEM200A LAMTOR5
LOXL2 ZNF765 PPP1R12B CREBZF ARHGAP45 PYCR2 ULK3 ORC2 NEMF WDR25 ABI2 HDAC1 NLRX1 ALDH3A2 TRIM56 LRRC4B GORAB AP3S2 IFNL1 ZUP1 MTX3 PLAT KREMEN2 GAB1 CFLAR
KIF1A U2AF2 PNKP RIPOR1 CSNK1E SRM G3BP2 NPHP4 ZAR1L ACTR3B SCRN3 TRIM41 NIF3L1 IFT25 ZFP14 SETD9 DKKL1 CIBAR2 CXXC4 ZNF608 DRAM1 MICU1 PCGF6 DMAP1 HINT2
CYP20A1 CHSY3 PRKDC ERBB2 KIFC3 ELOF1 SNX5 TAOK2 DRC4 EXD2 FAM161B SART1 RGMB IMPDH2 CRX COL9A2 PYCARD DDX52 HINT1 RSPH1 CTSS GCN1 SLC22A5 SAP30BP DUSP18
CARHSP1 HPCA DPY19L2 DDX20 CDS1 PLCD1 MUC13 PLCXD1 BRMS1 LZTS3 C3orf18 C5AR1 NFIA F11R ACAT1 PCDH1 ZNFX1 LHFPL2 ROPN1L TGIF1 PCNA AOPEP EIF2S3 CIRBP TMEM267
MTA1 PDS5A FBXW4 SLC5A10 DOK4 FKTN APOL2 ZNF189 DNAAF10 SETD1A MREG EYA3 TNS1 ARIH2OS SOX6 ARID1A CYP4V2 CREM CDAN1 CYBA KIF25 SORT1 RABL2B SPOCD1 MMP19
TEFM DAPK2 ANGEL1 FRMPD2 DAD1 STK32C GLIPR1L2 RPL15 GULP1 GTF2H4 TADA3 AGPAT1 TOMM20 TMEM240 TMEM204 CDH18 MRPS10 GLE1 PLXNA2 CDK5RAP1 CHID1 NKIRAS1 ZNF605 NUDT21 SWT1
GOT1L1 SOAT1 BRSK2 UBAP2L PNISR RUNDC3A ACTR10 ERF KSR1 SLC25A21 ADGRE5 SLC25A3 SHC1 SF3B4 FKBP9 LTBP4 TXNDC15 ZKSCAN5 PEX39 RPS26 MTNAP1 ZNF774 BRCA2 TBC1D2 SBNO2
SMYD5 TULP4 MRPL45 TMEM127 SRSF3 MTMR12 CEP57 MARVELD2 DCAF5 UST LGALS1 NAA15 KLHL42 PRSS46P PPP2CB TSPAN7 GOT2 USP15 INHBB PFN4 LPAR1 CYTIP ARNT GPR21 FHL2
STX1A CNPY1 SLC15A4 NBL1 MSH3 UBN1 PHYHIPL FBRSL1 CHCHD6 PARP8 IMMT FRAS1 CHD7 MAP3K6 PPP2R3B CNOT8 DEPDC5 CEP162 ZNF10 ACYP2 TMEM141 ALDH7A1 UQCRC2 NDUFS8 SUSD1
RBFA KIAA0930 PTPN2 GLO1 TRGV1 ACTN2 PHF5A IFI30 CDYL2 SNAPC4 CENPP SLC35A4 LUC7L3 TPM1 STMN1 PTBP2 AP3M2 ABITRAM TRAPPC10 GATA2 PPIL4 PHOSPHO1 CAMTA1 NDUFS7 ANAPC16
CEP83 LSS PTER ATP5PB DHPS EFNB3 CCNC ZSWIM2 COMT PRSS16 ARHGEF7 DBNDD1 EPB41L4B ATP6V0A2 RXFP4 OGA QSOX1 UBE2D2 NPB SEPTIN12 PMM1 TMEM210 DYNC2I2 THAP5 FXYD1
WWOX SNCG GPR142 AIDA ZDHHC7 UVSSA DPF1 BTG4 PPP2R5C PRSS27 SERPINH1 BCL7B TRMT9B NUTM1 TUSC3 DNAJB4 SLC25A33 XRCC1 ATP13A3 CCNT1 SLK PMVK FRS3 FBXL3 RPSA
EIF2S1 SPHK1 PSMC2 NIPSNAP2 PKMYT1 CACNB3 ZFAND6 TRAPPC8 SLC29A4 ZBTB45 CDR2 BLTP3B ZSCAN32 VPS9D1 COLEC12 PPP2R1B COX6B1 MKNK1 POPDC3 RAB11A ZFYVE16 CLPX MAK ZNF564 ATP2A2
DENND1B BACE2 RABGAP1L STK38L NDUFB7 CCDC69 MANEAL KBTBD3 NOTCH2 FRMD5 TSPAN1 NFKBIL1 MAP2K7 ZCCHC9 SORBS3 PRR15 SPTAN1 KRT85 ZNF587B PALMD STAU1 PGS1 BCAR1 TMEM187 ZBTB38
UBE2G1 RALY ZNF675 ANKRD42 HIRA RAB5C FAM161A PAQR4 RNF112 AKAP13 PIERCE1 TCF25 RP1L1 IL15RA MDH1 CHN2 C1QL1 PAXBP1 SSH3 FUBP1 N4BP2L2 H3C1 PLSCR4 LRRC74B PDLIM2
TNFRSF12A ERLIN1 LNPK ZBED11 ASGR1 CWF19L2 CAPS2 NCKAP5L DYNC1H1 CDHR4 FBXL17 CENPT MINPP1 PPP4R1 PTBP1 ZNF710 FLII MED23 FRS2 GDF15 PRKD3 PABPC4 RPRML LRRC34 FAM120AOS
RGS8 SNAP29 RPL22L1 NRCAM VAMP2 METRN SNCA DDX17 CCNE1 ELOVL4 ZBTB48 GLCE AP5S1 PTGES2 ASCC1 SLC2A1 PTAFR DDOST DICER1 RHNO1 BCORL1 MBD1 USP2 ZNF696 TCP11L1
DNASE1 HYPK RAB11FIP5 ZNF785 CSF3R ALG11 GMFB MOB1A CCNJL B4GALNT1 CC2D1B RPL3 TMCC2 TMEM67 NPHP3 FAM168A VAMP8 FBXL5 CNNM1 CAND2 TRARG1 TLK2 TBL3 PRC1 RPL26
NUAK1 SAR1A DDX42 TGFB2 DDHD2 MOSPD2 OTOG TAF2 WDR70 ORC5 PUS7L GUSB TTC28 BTBD1 CHADL SLF2 SLC14A1 SPSB2 BSG PHKB CYRIB RFT1 NDEL1 KLLN MCMBP
CNGB1 ADAMTS19 HMBOX1 CPNE3 CYB561D1 RNF123 STEEP1 PON2 RMI2 AGGF1 LSM8 UBTF STAP2 MT3 KIAA1217 PLRG1 MEGF8 KCTD10 AMN1 SLC25A10 ATP5MC2 GRIK4 ZNF687 JPT2 RUNX1
C8orf44 TMT1A NR3C1 DIPK1A TLX3 TNFRSF18 ARPC4 GJA1 SEPTIN4 C10orf67 CDH1 TMEM8B LRRC8B ERGIC1 RAD1 CYTH1 DDB1 MAPKAPK3 KIF6 SCAP SLAIN2 TAF1B TMF1 MRPL4 DALRD3
WDR45B FAXDC2 SLC25A14 ZNF19 CYP27B1 CLSTN1 CSRNP2 LITAF SPG7 TICAM1 CPE FGD2 NBPF3 MLEC DOHH PTPN11 KIF16B LIMS1 USP3 ATRN RIMS2 TCF7L1 RAB5IF COPS5 VPS45
ADD1 AURKB DNAJB9 RAP1GDS1 CACYBP ZNF436 SLC39A8 MTPN TINCR CUL4B MCL1 ACVR1B LIN54 ZBTB21 CISD1 DNAJC2 PEF1 PRMT3 CASC3 CRTAP CNST UBA1 XXYLT1 ENTPD6 TKT
PARK7 HOOK2 PAPSS2 C2CD5 ZNF688 SLC33A1 HMBS SLC46A1 RBM47 NOP58 UNC5A USP4 ACAD10 ATP1B1 SLC7A6OS ZNF41 PRR25 C5orf15 SUPT5H ZNF514 MYO15A C11orf52 NR4A2 TRAPPC6B APLN
PRKAR1A SIPA1L3 ALX4 NTRK2 SAMD11 ECE1 PRRT3 UBA2 GRSF1 CLASP1 SLC16A1 TMEM129 NMUR1 IDE TACC1 ADAMTSL4 GATAD2B HPS6 JAG1 FITM2 NBEA COBLL1 ZEB2 STIP1 RIOX2
C9orf50 UCHL3 TDH DCAF17 LCMT1 NSL1 GUCA1B SCFD1 KATNBL1 LGALS4 AVPI1 PMAIP1 ZBTB3 JMY TTC39A CRISPLD1 UFC1 SRRM3 CLN3 HSPB1 SMAGP GIGYF1 PRKAR2B BEGAIN PKIA
HMOX1 MFN2 PHLDA3 GPANK1 ZNF575 CNOT6 STX11 PHACTR1 ACTR6 SIRT4 HPS4 TMEM233 CASKIN2 ZFAND4 RUFY1 USP39 TES COA6 LRIG2 OGG1 PDP2 ARAP3 SET C19orf67 SLC37A3
POLR2J SELENOW MCM4 CAPN8 TMEM14C GUF1 ZNF672 NR1D2 EMB CKAP4 RIPK4 NAALAD2 FDXACB1 FEZF1 MPG PDLIM1 LCN12 ACOT1 ZNF219 GET1 PRKCA BAP18 NID2 LPCAT4 AP2A2
ZNF143 NUDT15 METTL25 IGFL4 SMAD2 RPL36 ZNF527 PRRT2 NUMA1 PDE4A ULK4 ANK1 CEP55 MRPL34 OTUD5 CNOT12 DAPK3 STAT2 MISFA HRK CHST8 CILK1 JMJD4 SZRD1 CSRNP3
RPS3 POMT1 RPL39L KIF18A GALNT6 P2RX1 MORN1 ISCA1 RPS8 TUBB6 SNAPIN MNT NEK8 THRA RBCK1 ATXN7L3B KCNK13 LYSMD2 TFRC TMEM126A BCL9L SF3A2 BLK CTNNBIP1 RDH8
CWF19L1 ODAD1 PSPH HTR3A CAPRIN2 MBTD1 BTG1 CMTM8 PRUNE1 RNF24 PCDH18 AMPD2 HOXA3 HAUS4 ASNS MAFK HAS3 SYNPO OTULIN CLSTN3 AP1S3 KLHL12 DOCK7 KLHL35 ORC6
TIMM50 CNN2 TTYH1 ZMPSTE24 ADAM10 CNGA1 NCF4 PAAT TRIM21 TLE3 MARK4 WDFY4 TMC5 KANK2 PARP3 CHKB MPPE1 RBFOX3 KIRREL1 SEC61A1 SENP2 SLC7A6 AP2B1 RANBP10 ZNF263
RSBN1L MIP BSDC1 ADAT3 DYNLT4 GLRA3 GINS4 RNPEP RDM1 MXD1 SALL1 CDC42EP5 TYMS SEC24D CEMIP2 ZNF668 SEPTIN9 LGALS3BP WNT3 ZNF805 GTPBP1 DPYSL3 POLR3C HLA-DOA UVRAG
ABHD14A-ACY1 RTL8A APRT DCLK1 CDC27 ARHGAP19 ZC3H10 MAF1 ACTG1 STK26 SLC12A5 G2E3 TRAPPC2 USP34 NDUFB10 CCT6B MATR3 ENTREP3 DPEP1 MIS18BP1 SIAE NAT9 ZNF321P ESYT1 CFAP52
PRR5 PTTG1IP ATAD2 HNRNPUL1 NEU1 SEMA6C POLI ITPRIP STKLD1 ALKBH5 KCTD17 MAP7D3 PPP2R2B TSNARE1 SAMD4B GSK3B SH3GLB2 MNX1 POLR3G PBX1 GRIN3B ST6GAL1 MYO1C PNPLA6 CNNM4
CAPRIN1 SARM1 ABTB2 ASXL1 RAPH1 HSF2BP NUCB2 ATP6V1D UQCC6 MKRN2OS DZANK1 TUBA4A POLR2B YME1L1 HADHB POLR2D SLC4A8 ACBD3 PHF10 MYG1 STAMBPL1 TAF4 PPIE SLC1A1 S1PR2
NOL9 GCA NCOA4 HOPX MC5R GATA4 ADARB2 SEMA6A VPS26A RPS18 MDS2 ENTR1 TOR1AIP1 ACVR1 NRXN2 SYP CERKL UBALD2 C19orf48P MRPL55 DYRK1A CENPL DNAJC5B STRN3 TSLIG3C
INTS13 CCL25 TMEM106B MCM9 ATP9B PSAP CYFIP1 ARPC2 TEAD2 UBE2E1 SCAF1 RYR2 AIRE ITGAV KDELR1 SIL1 DDX54 NEURL1 EIF4A1 CHP2 BBLN MOSPD3 THOC7 CASP8 USP11
RAB7B JAGN1 C19orf81 FASTKD5 TASOR TK1 ZFYVE1 RBM34 ZNF414 ACBD6 RAB13 FBXO16 LEMD1 NBEAL1 TPSG1 IPO13 AP4B1 LYSMD3 ACKR5 TPR METTL27 DOK1 STX18 FXYD3 RPL22
PRICKLE4 TUSC1 RALGPS1 MAGI3 DUS2 IGLV3-21 ATRX PMEL RPN2 PCF11 PAPSS1 REXO2 SMTNL2 MIS12 IBTK CDC37L1 MED7 IDI1 SPARC ADAM33 SMN1 TRIP6 MAD1L1 ANKRD20A8P SLC25A15
RNF4 RNASEH2C ZNF585A TMA16 ZMYM2 ARMC5 ZNF529 FNDC3B CRISPLD2 TWSG1 OSTM1 NMT2 AIRIM PNMA2 TRIM36 TMEM145 ABRAXAS1 TMEM248 WWP2 CPED1 NOSTRIN LINGO3 ALKBH4 DSTYK DHRSX

Transcription factor: ZNF770 (zinc finger protein 770)
